Curated Gene Ontology annotations of one organism
Evidence codes: ISS sequence or structural similarity

cytoplasm (cellular component, GO:0005737)
- SRY (Sex-determining region Y protein): located in, ISS

membrane (cellular component, GO:0016020)
- RHO (Rhodopsin): located in, ISS

mitochondrial inner membrane (cellular component, GO:0005743)
- MT-CYB (Cytochrome b): located in, ISS

nuclear speck (cellular component, GO:0016607)
- SRY: located in, ISS

nucleus (cellular component, GO:0005634)
- SRY: located in, ISS

photoreceptor disc membrane (cellular component, GO:0097381)
- RHO: located in, ISS

photoreceptor inner segment membrane (cellular component, GO:0060342)
- RHO: located in, ISS

photoreceptor outer segment membrane (cellular component, GO:0042622)
- RHO: located in, ISS

plasma membrane (cellular component, GO:0005886)
- RHO: located in, ISS

sarcoplasm (cellular component, GO:0016528)
- MB (Myoglobin): located in, ISS

G protein-coupled opsin signaling pathway (biological process, GO:0016056)
- RHO: involved in, ISS

absorption of visible light (biological process, GO:0016038)
- RHO: involved in, ISS

phototransduction, visible light (biological process, GO:0007603)
- RHO: involved in, ISS

removal of superoxide radicals (biological process, GO:0019430)
- MB: involved in, ISS

transducin-mediated opsin signaling pathway (biological process, GO:0141190)
- RHO: involved in, ISS

11-cis retinal binding (molecular function, GO:0005502)
- RHO: enables, ISS

G protein-coupled photoreceptor activity (molecular function, GO:0008020)
- RHO: enables, ISS

nitrite reductase activity (molecular function, GO:0098809)
- MB: enables, ISS

oxygen carrier activity (molecular function, GO:0005344)
- MB: enables, ISS

peroxidase activity (molecular function, GO:0004601)
- MB: enables, ISS

Organism: Delphinus delphis
